Regulation of Gene Expression (GO:0010468)
Homo sapiens, Enrichr library GO Biological Process 2026

Set type: genes annotated to a Gene Ontology biological process
Resource: http://www.geneontology.org/

Genes (1146):
ABCC2, ABL1, ACE2, ACTA1, ACTA2, ACTC1, ACTG1, ACTG2, ACTL6A, ACTR5, ACTR6, ACTR8, ACTRT1, ACVR1B, ACVR2B, ACVRL1, ADAM10, ADAM19, ADM2, ADNP, ADNP2, ADTRP, AEBP1, AFDN, AFF1,
AFF2, AFF3, AFF4, AGR2, AGT, AHNAK, AHNAK2, AHR, AIF1, AIRE, AJUBA, AKAP17A, AKT1, ALOX12B, ALPK2, AMH, ANGPT1, ANK2, ANK3, ANKRA2, ANXA7, APBB1, APBB2, APBB3, APLN,
APLNR, APOE, APP, AR, ARNT2, ASCC1, ASCC2, ASCL1, ASH1L, ATF2, ATF4, ATF5, ATF7, ATF7IP, ATF7IP2, ATG14, ATM, ATOH8, ATP13A2, ATP1B1, ATP1B4, ATP2B4, ATRAID, ATRX, ATXN7,
ATXN7L3, ATXN7L3B, AURKA, AVP, AVPR2, BACH1, BAZ1A, BAZ2A, BCL6, BCL6B, BHLHE40, BMAL1, BMAL2, BMI1, BMP2, BMP4, BMP6, BMP7, BMPR1A, BMPR1B, BMPR2, BNC2, BPTF, BRAF, BRCA1,
BRCA2, BRDT, BRPF1, BTG1, BTN1A1, BTN2A1, BTN2A2, BTN3A1, BTN3A2, BTN3A3, BTNL2, BTNL3, BTNL8, BTNL9, C1D, C1QTNF1, C1QTNF3, CALCOCO1, CALCR, CALR, CARM1, CASP8, CAVIN4, CCAR2, CCDC3,
CCL2, CCL3, CCN4, CCNL1, CCNL2, CCR1, CD276, CD28, CD34, CD36, CD3E, CD74, CDH1, CDH5, CDK11A, CDK11B, CDK4, CDK6, CEBPA, CEBPB, CELF1, CELSR2, CEP128, CGGBP1, CHD3,
CHD4, CHD6, CHD7, CHEK2, CHMP1A, CIAO3, CILP, CITED1, CITED2, CLDN19, CLDN3, CLDN5, CLEC7A, CLK1, CLK2, CLK3, CLK4, CLOCK, CLU, CNBP, CNOT7, CNPY2, CNTF, CPNE1, CRABP2,
CREB3L1, CREBBP, CREBL2, CREM, CRIP1, CRKL, CRP, CRX, CSF1, CSF2, CTCF, CTCFL, CTSH, CUL1, CUL4A, CUL4B, CUX2, CXCL8, CXXC1, DAPK3, DAXX, DCAF13, DCAF16, DCAF8, DDB1,
DDIT3, DDRGK1, DDX3X, DDX3Y, DENND4A, DGKQ, DHH, DHX36, DICER1, DIP2A, DKK1, DLL1, DLL4, DLX4, DMAP1, DMTF1, DNAJA4, DNM2, DNMT1, DNMT3B, DPF1, DPF2, DPPA5, DR1, DTNBP1,
DVL1, DVL2, E2F1, E2F4, E2F5, EDF1, EDN1, EDN3, EFEMP1, EGF, EGR1, EHMT1, EHMT2, EIF2AK3, ELAVL2, EMILIN1, ENG, ENY2, EOLA1, EPB41L4B, EPHB2, EPHX2, ERC1, ERCC6, ERMAP,
ERP29, ESR1, ESR2, ESRP1, ESRP2, ESRRA, ESRRB, ESRRG, ETS1, EZH2, EZHIP, EZR, F3, FADS1, FAM50A, FASTK, FBLN1, FBXL14, FBXW7, FCER2, FER1L6, FEZF2, FGF19, FGF2, FGF8,
FGFR4, FLOT2, FN1, FOXC1, FOXD1, FOXK2, FOXM1, FOXN2, FOXN3, FOXN4, FOXO4, FOXP1, FUBP1, FUBP3, FUS, FZD7, GAS6, GATA2, GATA3, GATA4, GATA5, GCGR, GCM1, GCNT2, GDNF,
GJA1, GLI1, GLI3, GLI4, GLMN, GLRX2, GNB3, GON4L, GPBP1, GPBP1L1, GPER1, GPX1, GRHL1, GRSF1, GSK3A, GSK3B, GSN, GTF2IRD1, GZF1, H1-8, H3C1, HAND2, HAVCR2, HCFC1, HCFC2,
HCLS1, HDAC1, HDAC10, HDAC11, HDAC3, HDAC4, HDAC5, HDAC7, HDAC9, HEY2, HFE, HGS, HHLA2, HIC1, HIC2, HIF1A, HINFP, HINT1, HIPK2, HMG20A, HMG20B, HMGA1, HMGA2, HMGN5, HMHB1,
HNRNPA1, HNRNPAB, HNRNPD, HNRNPDL, HNRNPF, HNRNPH1, HNRNPH2, HNRNPH3, HNRNPL, HNRNPLL, HOXA5, HOXB1, HOXB7, HOXD13, HOXD3, HP1BP3, HPN, HRAS, HRG, HSPA1A, HSPA1B, IAPP, ICOSLG, ID2, IFNA2,
IFNG, IFNGR1, IFNK, IGF1, IGF2, IGF2BP1, IGF2BP2, IGF2BP3, IGSF1, IHH, IL10, IL12B, IL13, IL1A, IL1B, IL32, IL33, IL4, IL6, ILDR1, ILDR2, ING2, ING4, ING5, INHBA,
INS, INSM1, INSR, IRF2, ITGAX, ITGB8, JADE1, JARID2, JMJD1C, KAT14, KAT2A, KAT2B, KAT6A, KAT6B, KAT7, KDM1A, KDM4A, KDM4B, KDM4C, KDM4D, KDM4E, KDM4F, KDM5A, KDM5B, KDM5C,
KDM5D, KDM6A, KDM6B, KDR, KHDRBS1, KLF1, KLF4, KMT2D, KMT2E, KRAS, L3MBTL3, LAMP3, LAMTOR5, LARP1, LARP4, LEF1, LGALS9, LGALS9B, LGALS9C, LGMN, LHX1, LILRB1, LIMD1, LIN37, LIN52,
LIN54, LIN9, LITAF, LITAFD, LMX1B, LRP1, LRP3, LRRC19, LTF, LYL1, LYN, MACROH2A1, MAFA, MAFB, MAGED1, MAP2K1, MAP2K2, MAPK11, MAPK14, MAPK8, MAPK9, MAPT, MARF1, MARK1, MATR3,
MAZ, MBIP, MBNL1, MBNL2, MBNL3, MEAF6, MECP2, MED1, MED23, MED26, MEF2C, MEFV, MEGF8, METTL16, METTL18, METTL23, METTL4, MIER1, MIF, MITF, MLF1, MLF2, MLLT6, MLX, MLXIPL,
MOG, MSC, MSL2, MSL3, MSN, MSR1, MSX1, MT3, MTF2, MUSK, MYADM, MYB, MYBBP1A, MYC, MYCBP, MYCN, MYD88, MYLK2, MYOD1, MYOM1, MYT1, MZF1, NAB1, NAB2, NAMPT,
NANOG, NANOS1, NAP1L2, NAT8, NCOA2, NELL1, NFATC2, NFE2L2, NFIA, NFIL3, NFILZ, NFKB1, NFKB2, NFKBID, NFKBIZ, NFXL1, NFYA, NFYB, NFYC, NGF, NKAPL, NKX2-1, NKX2-5, NKX3-1, NKX6-2,
NLK, NOCT, NOG, NONO, NOS2, NOS3, NOTCH1, NOTCH2, NR0B2, NR1D2, NR1H4, NR1I2, NR2C2, NR3C1, NR5A1, NR5A2, NRXN1, NSD1, NSD2, NSD3, NTRK2, NTRK3, NTS, NTSR1, NUDT21,
OCLN, ODAM, OGG1, OLFM1, ONECUT1, OPRD1, OR7D2, OSR1, OSR2, OVOL2, P2RX7, PAK6, PARK7, PARP10, PARP14, PARP15, PARP9, PATZ1, PAX6, PBXIP1, PC, PCGF1, PDCD10, PDCL3, PDE2A,
PDGFB, PEG3, PER1, PERM1, PF4, PFDN5, PGR, PHB1, PHOX2B, PICALM, PID1, PIK3CB, PIK3CD, PIK3R3, PIN1, PINK1, PIP, PITX2, PITX3, PKP1, PLA2G3, PLAG1, PLAGL1, PLCG2, PLSCR1,
PML, POGZ, POLR2A, POU1F1, POU3F1, POU3F3, POU4F1, POU5F1, POU5F1B, POU6F2, PPARG, PPARGC1A, PPARGC1B, PPIE, PPM1F, PPP2CB, PQBP1, PRDM12, PRDM13, PRDM2, PRDM4, PRDM6, PRDM8, PRDM9, PRKAA1,
PRKAA2, PRKAR1A, PRKCQ, PRKN, PRMT1, PRMT2, PRMT3, PRMT5, PRMT6, PRMT7, PRMT8, PRMT9, PROX1, PRRX2, PRX, PSEN1, PSPC1, PTBP1, PTBP2, PTBP3, PTF1A, PTH, PTHLH, PTPN22, PTPRC,
PTRH2, PUM1, PUM2, RAB27A, RACK1, RAG1, RAG2, RAMP2, RAMP3, RB1, RBAK, RBBP4, RBBP7, RBL1, RBL2, RBM12, RBM12B, RBM20, RBM38, RBMS3, RBMY1C, RBX1, RC3H1, RDX, REL,
RELA, REST, REXO4, RFPL1, RFPL2, RFPL3, RFPL4A, RFPL4AL1, RFPL4B, RFX3, RGCC, RHOH, RHOXF1, RHOXF2, RHOXF2B, RIGI, RIMS1, RIPK1, RLN2, RNF14, RNF168, RNF2, RNF20, RNF207, RNF40,
RNF6, RNF8, RO60, ROBO1, ROCK1, ROCK2, RORA, RORB, RPL6, RPS3, RPS6KA1, RPS6KA3, RPS6KA4, RPS6KA5, RREB1, RRP1B, RSF1, RUNX3, RUVBL1, RUVBL2, RYBP, SAMD1, SAP30, SAP30L, SART3,
SBNO1, SCRT1, SCRT2, SCX, SEC16B, SERTAD3, SETBP1, SETD2, SETD5, SETDB1, SETDB2, SF3B3, SF3B5, SFMBT2, SFPQ, SFRP1, SFRP2, SFRP4, SFTPD, SGF29, SH3GL2, SHH, SIRPA, SIRT1, SIRT2,
SIX1, SKOR1, SKOR2, SKP1, SLC11A1, SLC24A3, SLC26A9, SLC2A10, SLC2A4RG, SLC38A2, SLC39A8, SLC7A5, SLC8A1, SLC8A2, SMAD2, SMAD3, SMAD4, SMAD5, SMARCA1, SMARCA2, SMARCA5, SMCR8, SMO, SNAI1, SNAI2,
SNAI3, SNF8, SNRNP70, SNX12, SON, SOX1, SOX11, SOX13, SOX15, SOX17, SOX2, SOX21, SOX4, SOX6, SOX9, SP1, SP3, SPI1, SPIN1, SPIN2A, SPIN2B, SPIN3, SPIN4, SPOUT1, SPRY2,
SPTY2D1, SRCAP, SRPK2, SRRM4, SRRT, SRSF1, SRSF10, SRY, SSBP2, SSX2, ST18, STAP1, STAT3, STC2, STOX1, STX1B, STX3, SUFU, SUPT20H, SUPT3H, SUPT4H1, SUPT7L, TADA1, TADA2A, TADA2B,
TADA3, TAF1, TAF10, TAF12, TAF1A, TAF1B, TAF1C, TAF1D, TAF5L, TAF6L, TAF9, TAPBP, TARDBP, TBP, TCEAL1, TCF19, TCF23, TCF3, TCF7, TCF7L1, TCFL5, TCIM, TDG, TDRD7, TEAD2,
TERF2IP, TESC, TESMIN, TFAP2A, TFDP1, TFDP2, TFEB, TFRC, TGFB1, TGFB2, TGFBR1, TGFBR3, TGFBRAP1, TGIF2, THAP1, THAP7, TICAM1, TIPARP, TLE1, TLE5, TLR2, TLR3, TLR4, TLR6, TLR9,
TMEM119, TMPRSS4, TNF, TOB1, TOB2, TP53, TP73, TPRX1, TPRX2, TRA2B, TRAF3, TRAPPC2B, TREM2, TRIM11, TRIM17, TRIM21, TRIM22, TRIM34, TRIM38, TRIM39, TRIM4, TRIM43, TRIM43B, TRIM44, TRIM48,
TRIM49, TRIM49B, TRIM49C, TRIM49D1, TRIM5, TRIM51, TRIM51G, TRIM58, TRIM6, TRIM60, TRIM61, TRIM64, TRIM64B, TRIM64C, TRIM68, TRIM71, TRIM75, TRIM77, TRIP4, TRRAP, TSKU, TTBK1, TTN, TULP3, TWIST1,
TXK, TYROBP, UBAP2, UBE2L3, UBE2V1, UBR5, UHRF1, UNCX, USP13, USP22, USP36, UTP4, UTY, VDR, VEGFA, VEGFB, VGLL1, VHL, VPS35, VPS72, VSIR, VSTM2A, VSX1, VTCN1, WDR5,
WNT16, WNT3, WNT3A, WNT4, WNT5A, WNT6, WT1, WTIP, WWC1, WWC2, WWC3, WWTR1, YAF2, YAP1, YBX1, YBX2, YBX3, YEATS2, YEATS4, YTHDC1, YTHDF2, YY1, ZBED1, ZBTB1, ZBTB11,
ZBTB12, ZBTB14, ZBTB17, ZBTB2, ZBTB20, ZBTB25, ZBTB26, ZBTB32, ZBTB33, ZBTB34, ZBTB35, ZBTB37, ZBTB38, ZBTB39, ZBTB4, ZBTB45, ZBTB49, ZBTB6, ZBTB7B, ZC3H10, ZC3H12A, ZC3H7A, ZC3H7B, ZCWPW1, ZFAT,
ZFHX3, ZFP36L1, ZFP37, ZFP64, ZFPL1, ZIM2, ZKSCAN5, ZNF100, ZNF114, ZNF117, ZNF134, ZNF138, ZNF141, ZNF143, ZNF146, ZNF148, ZNF195, ZNF2, ZNF205, ZNF212, ZNF217, ZNF219, ZNF22, ZNF221, ZNF253,
ZNF257, ZNF263, ZNF268, ZNF273, ZNF274, ZNF280A, ZNF280B, ZNF280C, ZNF280D, ZNF281, ZNF282, ZNF284, ZNF326, ZNF331, ZNF335, ZNF33A, ZNF341, ZNF35, ZNF350, ZNF37A, ZNF395, ZNF397, ZNF398, ZNF407, ZNF410,
ZNF423, ZNF430, ZNF431, ZNF460, ZNF462, ZNF479, ZNF486, ZNF488, ZNF492, ZNF502, ZNF503, ZNF506, ZNF507, ZNF513, ZNF516, ZNF519, ZNF525, ZNF536, ZNF541, ZNF562, ZNF572, ZNF580, ZNF626, ZNF628, ZNF638,
ZNF646, ZNF648, ZNF66, ZNF664, ZNF675, ZNF676, ZNF678, ZNF679, ZNF680, ZNF682, ZNF683, ZNF695, ZNF703, ZNF708, ZNF711, ZNF713, ZNF714, ZNF716, ZNF718, ZNF722, ZNF723, ZNF724, ZNF726, ZNF727, ZNF730,
ZNF732, ZNF735, ZNF736, ZNF737, ZNF738, ZNF74, ZNF783, ZNF804A, ZNF808, ZNF827, ZNF85, ZNF90, ZNF92, ZNF98, ZNHIT1, ZNHIT3, ZPR1, ZSCAN21, ZSCAN26, ZUP1, ZZZ3
